Organism: Canis lupus familiaris
Source: Gene Ontology annotations
Aspect: cellular component
Evidence codes: IBA biological aspect of ancestor; IEA electronic annotation

Genes annotated directly (4):
- RAD51B (RAD51 paralog B): part of, IEA; IBA
- RAD51D (RAD51 paralog D): part of, IEA
- RAD51C (RAD51 paralog C): part of, IBA; IEA
- XRCC2 (X-ray repair cross complementing 2): part of, IEA; IBA

GO term: Rad51B-Rad51C-Rad51D-XRCC2 complex
A DNA recombinase mediator complex that contains the Rad51 paralogs RAD51B, RAD51C, RAD51D, and XRCC2, or orthologs thereof.
Identifier: GO:0033063
Synonyms: BCDX2 complex
Parent terms: is a DNA recombinase mediator complex; is a nuclear protein-containing complex
